# MITOTIC CELL CYCLE PROGRESSION AND REGULATION 2

Organism: Homo sapiens
Source: Enrichr library CM4AI U2OS Protein Localization Assemblies
Set type: subunits of a protein complex or assembly
Resource: https://cm4ai.org/

Genes (10):
HAUS3, SACK1D, KNSTRN, KLHL22, CLSTN1, DCTN1, AURKB, KLK6, KIF11, FKBPL
